GO term: anterograde dendritic transport of messenger ribonucleoprotein complex
Species: Xenopus tropicalis
Database: Gene Ontology annotations
Description: The directed movement of a messenger ribonucleoprotein complex along microtubules in nerve cell dendrites towards the postsynapse.
Identifier: GO:0098964
Synonyms: anterograde dendritic transport of mRNA RNP complex
Parent terms: is a anterograde dendritic transport
Aspect: biological process
Evidence codes: IBA biological aspect of ancestor

Genes annotated directly (1):
- stau1 (staufen double-stranded RNA binding protein 1): involved in, IBA
